Relations of Homo sapiens RARA in curated interaction databases, through Pathway Commons (part 1 of 2)

RARA interacts with AAR2 (BioGRID) [PMID 28515276]; AATF (BioGRID) [PMID 33961781]; ABCC1 (BioGRID) [PMID 21988832]; ABCF2 (BioGRID) [PMID 26496610]; ABT1 (BioGRID) [PMID 33961781, 35271311]; ACACA (BioGRID) [PMID 20431927]; ACE2 (BioGRID) [PMID 36057605, 36584595]; ACTB (BioGRID) [PMID 35831314]; ACTC1 (BioGRID) [PMID 30890647]; ACTG1 (BioGRID) [PMID 34079125]; ACTN4 (IntAct/DIP/BioGRID) [PMID 22351778]; ACY1 (BioGRID) [PMID 21988832]; ADAR (BioGRID) [PMID 32433965]; ADARB1 (BioGRID) [PMID 32433965]; AFF1 (BioGRID) [PMID 21030982]; AGR2 (BioGRID) [PMID 23402259]; AGRN (BioGRID) [PMID 29872149]; AHCTF1 (BioGRID) [PMID 26496610]; AIM2 (BioGRID) [PMID 30021884]; AIMP2 (BioGRID) [PMID 35546148]; AIP (BioGRID) [PMID 34079125]; AJUBA (BioGRID) [PMID 20133701]; AKAP11 (BioGRID) [PMID 23402259]; AKT1 (IntAct/BioGRID) [PMID 16417524, 18931307, 23693014]; ALKBH4 (BioGRID) [PMID 34079125].
RARA interacts with ALOX15B (IntAct/BioGRID) [PMID 32296183]; ALX1 (IntAct/BioGRID) [PMID 32296183]; ANKS3 (BioGRID) [PMID 30021884]; ANLN (BioGRID) [PMID 31586073]; ANP32A (BIND) [PMID 15308690]; ANXA2 (BioGRID) [PMID 23402259, 25349213]; APEX1 (BioGRID) [PMID 19188445, 28986522]; API5 (BioGRID) [PMID 27684187]; APP (BioGRID) [PMID 21832049]; ARAF (BioGRID) [PMID 29777862]; ARHGAP5 (BioGRID) [PMID 23402259]; ARHGEF9 (BioGRID) [PMID 30021884]; ARID1A (BioGRID) [PMID 17363140]; ARID5A (IntAct/BioGRID) [PMID 15941852]; ARIH2 (BioGRID) [PMID 31253590]; ARL4D (BioGRID) [PMID 35844135]; ARMCX3 (BioGRID) [PMID 22863883]; ARRB1 (BioGRID) [PMID 17620599]; ARRB2 (BioGRID) [PMID 17620599]; ASCC2 (BioGRID) [PMID 35271311]; ASCC3 (BioGRID) [PMID 35271311]; ASPM (BioGRID) [PMID 30021884]; ASXL1 (IntAct/BioGRID) [PMID 16606617, 32683582]; ASXL2 (BioGRID) [PMID 36180891]; ATAT1 (BioGRID) [PMID 30021884].
RARA interacts with ATF1 (BioGRID) [PMID 25192599]; ATG13 (BioGRID) [PMID 35271311]; ATM (BioGRID) [PMID 15082766]; ATP5F1A (BioGRID) [PMID 23402259]; ATP8B2 (BioGRID) [PMID 30532072]; ATR (BioGRID) [PMID 15082766]; ATXN3 (BioGRID) [PMID 30455355]; AURKA (BioGRID) [PMID 23443559]; AURKB (BioGRID) [PMID 31586073]; BAG1 (BioGRID/HPRD) [PMID 9642262, 34428256]; BAG2 (BioGRID) [PMID 23402259]; BANP (BioGRID) [PMID 23402259]; BAP1 (BioGRID) [PMID 34591877, 35446349]; BARD1 (BioGRID) [PMID 15184379]; BAZ1B (BioGRID) [PMID 33961781]; BBS4 (IntAct/BioGRID) [PMID 32296183]; BCAS2 (BioGRID) [PMID 35271311]; BCCIP (BioGRID) [PMID 26496610, 35271311]; BCORL1 (BioGRID) [PMID 34079125]; BDP1 (BioGRID) [PMID 30021884]; BECN1 (IntAct) [PMID 32814053]; BGLT3 (BioGRID) [PMID 32347575]; BICD1 (BioGRID) [PMID 30021884]; BID (BioGRID) [PMID 34079125]; BIRC3 (BioGRID) [PMID 30948266].
RARA interacts with BMAL1 (BioGRID) [PMID 11439184]; BMP4 (BioGRID) [PMID 27684187]; BMS1 (BioGRID) [PMID 33961781, 35271311]; BOLA2 (BioGRID) [PMID 23402259]; BOLA2B (BioGRID) [PMID 23402259]; BOP1 (BioGRID) [PMID 33961781, 35271311]; BRCA1 (BioGRID) [PMID 15184379, 26831064]; BRCA2 (BioGRID) [PMID 21084279]; BRD1 (BioGRID) [PMID 27142060]; BRD3 (BioGRID) [PMID 31753913]; BRD4 (BioGRID) [PMID 31239290]; BRD7 (BioGRID) [PMID 30940648]; BRIX1 (BioGRID) [PMID 26186194, 28514442, 33961781, 35271311]; BSX (BioGRID) [PMID 30021884]; BTF3 (BioGRID) [PMID 33644029]; BTG1 (BIND/HPRD) [PMID 15674337]; BTRC (BioGRID) [PMID 36199071]; BUD13 (BioGRID) [PMID 33961781]; BUD23 (BioGRID) [PMID 26496610]; BYSL (BioGRID) [PMID 26496610]; C18orf21 (BioGRID) [PMID 35271311]; C1QBP (BioGRID) [PMID 23402259]; C1orf35 (BioGRID) [PMID 33961781]; C7orf50 (BioGRID) [PMID 33961781]; C8orf33 (BioGRID) [PMID 35271311].
RARA interacts with CACYBP (BioGRID) [PMID 29806702]; CALR (BioGRID) [PMID 35831314]; CALU (BioGRID) [PMID 23402259]; CAMK2A (BioGRID) [PMID 31980649]; CAMSAP3 (BioGRID) [PMID 30021884]; CAND1 (BioGRID) [PMID 21145461]; CAPRIN2 (BioGRID) [PMID 30021884]; CAPZB (BioGRID) [PMID 35271311]; CARM1 (IntAct) [PMID 25303530]; CASC3 (BioGRID) [PMID 35271311]; CASKIN1 (BioGRID) [PMID 14968112]; CAVIN1 (BioGRID) [PMID 23402259]; CAVIN2 (BioGRID) [PMID 23402259]; CBX2 (BioGRID) [PMID 21282530]; CBX3 (BioGRID) [PMID 25349213]; CBX4 (BioGRID) [PMID 21282530]; CBX5 (BioGRID) [PMID 24821728]; CBX8 (BioGRID) [PMID 21282530]; CCDC124 (BioGRID) [PMID 35271311]; CCDC137 (BioGRID) [PMID 26186194, 28514442, 33961781, 35271311]; CCDC140 (BioGRID) [PMID 33961781]; CCDC190 (BioGRID) [PMID 30021884]; CCDC59 (BioGRID) [PMID 35271311]; CCDC8 (BioGRID) [PMID 24711643, 35271311]; CCDC86 (BioGRID) [PMID 26496610, 35271311].
RARA interacts with CCL13 (BioGRID) [PMID 30021884]; CCND3 (BioGRID/HPRD) [PMID 12482873]; CCNDBP1 (IntAct/BioGRID) [PMID 32296183]; CCNF (BioGRID) [PMID 33729478, 36114006]; CCNH (IntAct/DIP) [PMID 16769902]; CCNT1 (BioGRID) [PMID 27684187]; CCT2 (BioGRID) [PMID 23402259]; CD24 (BioGRID) [PMID 25600590]; CD4 (BioGRID) [PMID 15047060]; CD81 (BioGRID) [PMID 23463506]; CDC14A (BioGRID) [PMID 14968112]; CDC37 (BioGRID) [PMID 23402259]; CDK1 (BioGRID) [PMID 15644315]; CDK11B (IntAct) [PMID 25303530]; CDK2 (BioGRID) [PMID 11278991, 18243139]; CDK5RAP3 (BioGRID) [PMID 20164180]; CDK7 (BIND/BioGRID/HPRD) [PMID 15249124, 36042349]; CDK9 (BioGRID) [PMID 26209609]; CDKN1A (BioGRID) [PMID 15964625, 19221506]; CDKN2A (BioGRID) [PMID 14636574, 15989956, 16679321, 18259216, 20308430, 22561347 and 3 more]; CDT1 (BioGRID) [PMID 18162579]; CEBPA (BioGRID) [PMID 23898169]; CEBPZ (BioGRID) [PMID 26186194, 33961781]; CENPA (BioGRID) [PMID 16622419, 19410544, 20080577, 34079125]; CENPC (BioGRID) [PMID 26186194, 28514442, 33961781].
RARA interacts with CENPF (BioGRID) [PMID 14968112]; CENPI (BioGRID) [PMID 30021884]; CENPV (BioGRID) [PMID 26186194, 33961781]; CENPW (BioGRID) [PMID 28920929]; CEP152 (BioGRID) [PMID 23402259]; CEP63 (BioGRID) [PMID 30021884]; CEP83 (BioGRID) [PMID 30532072]; CFAP54 (BioGRID) [PMID 30021884]; CFAP96 (BioGRID) [PMID 30021884]; CFL1 (BioGRID) [PMID 23402259]; CGGBP1 (BioGRID) [PMID 26496610]; CHCHD3 (BioGRID) [PMID 23402259]; CHCHD4 (BioGRID) [PMID 23402259]; CHCHD6 (BioGRID) [PMID 23402259]; CHD1 (BioGRID) [PMID 26496610]; CHD3 (BioGRID) [PMID 28977666]; CHD4 (BioGRID) [PMID 28977666, 30021884]; CHEK1 (BioGRID) [PMID 19694479]; CHMP4B (BioGRID) [PMID 31586073]; CHMP4C (BioGRID) [PMID 31586073]; CIC (BioGRID) [PMID 29844126]; CIT (BioGRID) [PMID 31586073]; CLK1 (BioGRID) [PMID 26167880]; CLOCK (BioGRID) [PMID 11439184]; CLTC (BioGRID) [PMID 23402259, 35831314].
RARA interacts with CLU (BIND) [PMID 12805378]; CMAS (BioGRID) [PMID 35271311]; CMSS1 (BioGRID) [PMID 35271311]; CMTR1 (BioGRID) [PMID 30320910]; CNGB3 (BIND) [PMID 12805378]; CNOT1 (HPRD) [PMID 16778766]; CNOT10 (BioGRID) [PMID 35271311]; CNOT11 (BioGRID) [PMID 35271311]; COL8A1 (BioGRID) [PMID 30021884]; COPB1 (BioGRID) [PMID 23402259]; COPE (BioGRID) [PMID 23402259]; COPG1 (BioGRID) [PMID 23402259]; COPS2 (BioGRID/HPRD) [PMID 10207062, 17438371]; COPS5 (BioGRID) [PMID 21145461]; COPS6 (BioGRID) [PMID 21145461]; COX8A (BioGRID) [PMID 25416956, 34079125]; CPSF1 (BioGRID) [PMID 21822216]; CPSF2 (BioGRID) [PMID 21822216]; CPSF3 (BioGRID) [PMID 21822216]; CPSF4 (BioGRID) [PMID 21822216]; CPSF6 (BioGRID) [PMID 21822216]; CREBBP (BioGRID/HPRD) [PMID 8616895, 17475621, 18443043]; CRNKL1 (BioGRID) [PMID 35271311]; CRY1 (BioGRID) [PMID 25756610]; CSK (BioGRID) [PMID 34079125].
RARA interacts with CSNK2A1 (BioGRID) [PMID 22113938, 35271311]; CSNK2A2 (BioGRID) [PMID 35271311]; CSNK2B (BioGRID) [PMID 23402259]; CTCF (BioGRID) [PMID 14759373, 19450526, 30459231, 33961781, 35271311, 35831314]; CTNNB1 (BioGRID) [PMID 27684187, 35831314]; CTNNBL1 (BioGRID) [PMID 21385873]; CTTN (BioGRID) [PMID 23402259]; CUL1 (BioGRID) [PMID 21145461]; CUL2 (BioGRID) [PMID 21145461]; CUL3 (BioGRID) [PMID 21145461, 35563538]; CUL4A (BioGRID) [PMID 21145461]; CUL4B (BioGRID) [PMID 28225217]; CUL5 (BioGRID) [PMID 21145461]; CUL7 (BioGRID) [PMID 24711643]; CYFIP1 (BioGRID) [PMID 35271311]; CYLD (BioGRID) [PMID 27591049]; DCAF10 (BioGRID) [PMID 37689310]; DCAF13 (BioGRID) [PMID 35271311]; DCAF4 (BioGRID) [PMID 37689310]; DCUN1D1 (BioGRID) [PMID 21145461]; DDRGK1 (BioGRID) [PMID 32160526, 32807901]; DDX1 (BioGRID) [PMID 26496610]; DDX10 (BioGRID) [PMID 33961781]; DDX18 (BioGRID) [PMID 35271311]; DDX21 (BioGRID) [PMID 20431927, 22939629, 26186194, 28514442].
RARA interacts with DDX23 (BioGRID) [PMID 34079125]; DDX24 (BioGRID) [PMID 26186194, 26496610, 28514442, 33961781, 35864588]; DDX27 (BioGRID) [PMID 26186194, 28514442, 33961781, 35271311]; DDX31 (BioGRID) [PMID 26186194, 28514442, 33961781]; DDX3X (BioGRID) [PMID 23402259, 26496610]; DDX47 (BioGRID) [PMID 26496610]; DDX50 (BioGRID) [PMID 26496610, 33961781]; DDX51 (BioGRID) [PMID 28514442, 33961781]; DDX52 (BioGRID) [PMID 33961781]; DDX54 (BioGRID) [PMID 26186194, 33961781, 35271311]; DDX55 (BioGRID) [PMID 35271311]; DDX56 (BioGRID) [PMID 26186194, 28514442, 33961781]; DECR1 (BioGRID) [PMID 26496610]; DET1 (BioGRID) [PMID 37689310]; DHX15 (BioGRID) [PMID 23402259]; DHX29 (BioGRID) [PMID 26496610, 35271311]; DHX30 (BioGRID) [PMID 35271311]; DHX36 (BioGRID) [PMID 35271311]; DHX37 (BioGRID) [PMID 35271311]; DHX57 (BioGRID) [PMID 26496610, 35271311]; DICER1 (BioGRID) [PMID 23402259]; DIDO1 (BioGRID) [PMID 30931476]; DIMT1 (BioGRID) [PMID 27684187]; DISC1 (BioGRID) [PMID 29961565]; DKC1 (BioGRID) [PMID 33961781].
RARA interacts with DNAJA1 (BioGRID) [PMID 23402259]; DNAJA2 (BioGRID) [PMID 23402259]; DNAJB4 (BioGRID) [PMID 20145123]; DNAJC10 (BioGRID) [PMID 34079125]; DNAJC13 (BioGRID) [PMID 23402259]; DNAJC19 (BioGRID) [PMID 33957083]; DNAJC2 (BioGRID) [PMID 33957083]; DNAJC25 (BioGRID) [PMID 33957083]; DNTTIP2 (BioGRID) [PMID 33961781]; DOCK4 (BioGRID) [PMID 23402259]; DOT1L (BioGRID) [PMID 20431927, 26496610, 35850772]; DSG4 (BioGRID) [PMID 30532072]; DSP (BioGRID) [PMID 35831314]; DSTN (BioGRID) [PMID 23402259]; DUSP11 (BioGRID) [PMID 33961781]; DUX4 (BioGRID) [PMID 26816005]; DYNC1I2 (BioGRID) [PMID 30021884]; DYRK1A (BioGRID) [PMID 30773093]; DYRK2 (BioGRID) [PMID 19287380]; DZIP1 (BioGRID) [PMID 23402259]; E2F1 (BioGRID) [PMID 24608861]; EBAG9 (BIND) [PMID 12805378]; EBNA1BP2 (BioGRID) [PMID 26186194, 28514442, 33961781, 35271311]; ECT2 (BioGRID) [PMID 31586073, 32929379]; EDC4 (BioGRID) [PMID 35271311].
RARA interacts with EEF1A1 (BioGRID) [PMID 23402259]; EEF1B2 (BioGRID) [PMID 23402259]; EEF1D (BioGRID) [PMID 23402259]; EEF1G (BioGRID) [PMID 23402259, 35831314]; EEF2 (BioGRID) [PMID 23402259]; EFTUD2 (BioGRID) [PMID 28515276]; EGFR (BioGRID) [PMID 24780295]; EIF1AX (BioGRID) [PMID 26496610]; EIF1B (BioGRID) [PMID 35271311]; EIF2AK2 (BioGRID) [PMID 12882984, 16957780, 33961781]; EIF2B4 (BioGRID) [PMID 35271311]; EIF2S1 (BioGRID) [PMID 23402259]; EIF2S2 (BioGRID) [PMID 27082860]; EIF2S3 (BioGRID) [PMID 35271311]; EIF3A (BioGRID) [PMID 26496610, 35271311]; EIF3C (BioGRID) [PMID 26496610, 35271311, 35831314]; EIF3E (BioGRID) [PMID 21988832, 23402259, 26496610]; EIF3F (BioGRID) [PMID 35271311]; EIF3G (BioGRID) [PMID 23402259]; EIF3H (BioGRID) [PMID 23402259, 35831314]; EIF3I (BioGRID) [PMID 23402259, 35831314]; EIF3K (BioGRID) [PMID 35271311]; EIF3L (BioGRID) [PMID 26496610, 35831314]; EIF3M (BioGRID) [PMID 23402259, 35271311, 35831314]; EIF4A1 (BioGRID) [PMID 23402259, 35271311].
RARA interacts with EIF4A2 (BioGRID) [PMID 35271311]; EIF4G1 (BioGRID) [PMID 35271311]; EIF4G2 (BioGRID) [PMID 26496610]; EIF5A (BioGRID) [PMID 23402259]; EIF6 (BioGRID) [PMID 35271311]; ELF4 (BioGRID) [PMID 23393136]; ELMO2 (BioGRID) [PMID 23402259]; EMC9 (BioGRID) [PMID 35271311]; EMG1 (BioGRID) [PMID 26496610]; ENO1 (BioGRID) [PMID 23402259]; ENPP2 (BIND) [PMID 12805378]; ENY2 (BioGRID) [PMID 35271311]; EP300 (BioGRID) [PMID 11980644, 16107701, 17475621, 29746960, 33742100]; EPAS1 (BioGRID) [PMID 23402259]; EPB41L5 (BioGRID) [PMID 33961781, 35271311]; EPRS1 (BioGRID) [PMID 30021884]; ERG (BioGRID) [PMID 24591637]; ESF1 (BioGRID) [PMID 33961781]; ESR1 (IntAct/BioGRID/HPRD) [PMID 9717844, 20308691, 20348541, 21182205, 25303530, 25604459 and 1 more]; ESR2 (BioGRID) [PMID 21951318]; EWSR1 (BioGRID) [PMID 24999758]; EXOSC10 (BioGRID) [PMID 26496610, 35271311]; EXOSC2 (BioGRID) [PMID 35271311]; EXOSC3 (BioGRID) [PMID 35271311]; EXOSC5 (BioGRID) [PMID 35271311].
RARA interacts with EXOSC8 (BioGRID) [PMID 35271311]; EXT1 (BIND) [PMID 12805378]; EZH2 (IntAct/BioGRID) [PMID 17560333, 36517590]; FABP5 (BioGRID) [PMID 30532072]; FAF1 (BioGRID) [PMID 28443643]; FAM111A (BioGRID) [PMID 33961781]; FAM98A (BioGRID) [PMID 26496610]; FAM9A (BioGRID) [PMID 30021884]; FANCA (BioGRID) [PMID 20864535]; FANCC (BioGRID) [PMID 20864535]; FANCD2 (BioGRID) [PMID 31180492]; FAS (BioGRID) [PMID 21803845]; FASN (BioGRID) [PMID 23402259]; FAU (BioGRID) [PMID 26496610, 35271311]; FBL (BioGRID) [PMID 26496610, 33961781, 34079125]; FBP1 (BioGRID) [PMID 32041737]; FBXO25 (BioGRID) [PMID 20473970]; FBXO6 (BioGRID) [PMID 22268729]; FBXW7 (BioGRID) [PMID 28920929, 33658012]; FGD6 (BioGRID) [PMID 23402259]; FGFR1 (BIND/BioGRID) [PMID 12805378, 22539306]; FILIP1 (BioGRID) [PMID 30021884]; FLNA (BioGRID) [PMID 23402259]; FLNB (BioGRID) [PMID 23402259]; FLNC (BioGRID) [PMID 23402259].
RARA interacts with FLOT2 (IntAct) [PMID 22056876]; FMNL1 (BioGRID) [PMID 23182705]; FMR1 (BioGRID) [PMID 35271311]; FN1 (BioGRID) [PMID 19738201, 21988832]; FOLR1 (BioGRID) [PMID 34185411]; FOS (IntAct) [PMID 25303530]; FOXA1 (IntAct) [PMID 25303530]; FOXO1 (BioGRID/HPRD) [PMID 11353774]; FST (BioGRID) [PMID 30021884]; FTSJ3 (BioGRID) [PMID 26186194, 28514442, 33961781, 35271311]; FUS (BioGRID) [PMID 25192599]; FXR2 (BioGRID) [PMID 35271311]; FYN (BioGRID) [PMID 31980649]; FYTTD1 (BioGRID) [PMID 33961781]; FZR1 (BioGRID) [PMID 33306668]; G3BP1 (BioGRID) [PMID 26496610, 35271311]; G3BP2 (BioGRID) [PMID 35271311]; GADD45A (BioGRID) [PMID 10872826, 15644315, 16772293]; GADD45G (BioGRID/HPRD) [PMID 10872826]; GAN (BioGRID) [PMID 26460568]; GAPDH (BioGRID) [PMID 23027902, 23402259, 34079125]; GATA2 (HPRD) [PMID 10938104, 15254248]; GATA3 (IntAct) [PMID 25303530]; GEMIN5 (BioGRID) [PMID 35271311]; GET3 (BioGRID) [PMID 35831314].
RARA interacts with GHET1 (BioGRID) [PMID 30988076]; GID8 (BioGRID) [PMID 23402259]; GINS1 (BioGRID) [PMID 36065190]; GLI1 (BioGRID) [PMID 26603838]; GLUD2 (BioGRID) [PMID 34079125]; GLYR1 (BioGRID) [PMID 26186194, 28514442, 33961781, 35271311]; GNAI2 (BioGRID) [PMID 21988832]; GNAQ (IntAct) [PMID 22056876]; GNL2 (BioGRID) [PMID 26186194, 26496610, 28514442, 33961781, 35271311]; GNL3 (BioGRID) [PMID 18448670, 26496610]; GOLGA2 (BioGRID) [PMID 23402259]; GOLGA3 (BioGRID) [PMID 23402259]; GPATCH4 (BioGRID) [PMID 26186194, 35271311]; GPC1 (BioGRID) [PMID 27576135]; GPC3 (BioGRID) [PMID 30021884]; GPC6 (BioGRID) [PMID 29806702]; GRB2 (BioGRID) [PMID 9819383, 14968112]; GRB7 (BioGRID) [PMID 14968112]; GRN (BioGRID) [PMID 23402259]; GRWD1 (BioGRID) [PMID 23402259, 35271311, 37689310]; GTF2E2 (BIND) [PMID 12805378]; GTF2I (BioGRID) [PMID 30532072]; GTF3C1 (BioGRID) [PMID 35271311]; GTF3C4 (BioGRID) [PMID 35271311]; GTPBP4 (BioGRID) [PMID 26186194, 26496610, 28514442, 33961781, 35271311].
RARA interacts with GZF1 (BioGRID) [PMID 17674968]; GZMM (BioGRID) [PMID 19103589]; H1-0 (BioGRID) [PMID 30532072]; H1-1 (BioGRID) [PMID 20431927]; H1-10 (BioGRID) [PMID 20431927, 26496610, 35271311]; H1-2 (BioGRID) [PMID 20431927, 26496610]; H1-3 (BioGRID) [PMID 26496610]; H1-5 (BioGRID) [PMID 25349213, 26496610]; H2AC1 (BioGRID) [PMID 25349213, 30532072]; H2AC20 (BioGRID) [PMID 16107701]; H2AC21 (BioGRID) [PMID 30532072]; H2AC4 (BioGRID) [PMID 34079125]; H2AC6 (BioGRID) [PMID 30532072]; H2AC8 (BioGRID) [PMID 34079125]; H2AX (BioGRID) [PMID 16522924, 26186194, 28514442, 33961781, 35831314]; H2AZ2 (BioGRID) [PMID 26496610, 30532072]; H2BC10 (BioGRID) [PMID 26496610, 30532072, 34079125]; H2BC14 (BioGRID) [PMID 35831314]; H2BC20P (BioGRID) [PMID 30021884]; H2BC21 (BioGRID) [PMID 16107701, 26496610]; H2BC3 (BioGRID) [PMID 25349213]; H2BC4 (BioGRID) [PMID 26496610, 30532072, 34079125]; H2BC6 (BioGRID) [PMID 26496610, 30532072, 34079125]; H2BC7 (BioGRID) [PMID 26496610, 30532072, 34079125]; H2BC8 (BioGRID) [PMID 26496610, 30532072, 34079125].
RARA interacts with H3-4 (BioGRID) [PMID 11602260, 30532072]; H3C1 (BioGRID) [PMID 16107701, 18259216, 20080577, 25349213, 26527279, 29568061 and 1 more]; H3C10 (BioGRID) [PMID 16107701, 18259216, 20080577, 25349213, 26527279, 29568061 and 1 more]; H3C11 (BioGRID) [PMID 16107701, 18259216, 20080577, 25349213, 26527279, 29568061 and 1 more]; H3C12 (BioGRID) [PMID 16107701, 18259216, 20080577, 25349213, 26527279, 29568061 and 1 more]; H3C2 (BioGRID) [PMID 16107701, 18259216, 20080577, 25349213, 26527279, 29568061 and 1 more]; H3C3 (BioGRID) [PMID 16107701, 18259216, 20080577, 25349213, 26527279, 29568061 and 1 more]; H3C4 (BioGRID) [PMID 16107701, 18259216, 20080577, 25349213, 26527279, 29568061 and 1 more]; H3C6 (BioGRID) [PMID 16107701, 18259216, 20080577, 25349213, 26527279, 29568061 and 1 more]; H3C7 (BioGRID) [PMID 16107701, 18259216, 20080577, 25349213, 26527279, 29568061 and 1 more]; H3C8 (BioGRID) [PMID 16107701, 18259216, 20080577, 25349213, 26527279, 29568061 and 1 more]; H4C1 (BioGRID) [PMID 16107701, 20080577, 29104064, 30804502, 34079125, 35831314]; H4C11 (BioGRID) [PMID 16107701, 20080577, 29104064, 30804502, 34079125, 35831314]; H4C12 (BioGRID) [PMID 16107701, 20080577, 29104064, 30804502, 34079125, 35831314]; H4C13 (BioGRID) [PMID 16107701, 20080577, 29104064, 30804502, 34079125, 35831314]; H4C14 (BioGRID) [PMID 16107701, 20080577, 29104064, 30804502, 34079125, 35831314]; H4C15 (BioGRID) [PMID 16107701, 20080577, 29104064, 30804502, 34079125, 35831314]; H4C16 (BioGRID) [PMID 16107701, 20080577, 29104064, 30804502, 34079125, 35831314]; H4C2 (BioGRID) [PMID 16107701, 20080577, 29104064, 30804502, 34079125, 35831314]; H4C3 (BioGRID) [PMID 16107701, 20080577, 29104064, 30804502, 34079125, 35831314]; H4C4 (BioGRID) [PMID 16107701, 20080577, 29104064, 30804502, 34079125, 35831314]; H4C5 (BioGRID) [PMID 16107701, 20080577, 29104064, 30804502, 34079125, 35831314]; H4C6 (BioGRID) [PMID 16107701, 20080577, 29104064, 30804502, 34079125, 35831314]; H4C8 (BioGRID) [PMID 16107701, 20080577, 29104064, 30804502, 34079125, 35831314]; H4C9 (BioGRID) [PMID 16107701, 20080577, 29104064, 30804502, 34079125, 35831314].
RARA interacts with HACE1 (BioGRID) [PMID 19350571]; HAND2 (BioGRID) [PMID 11812799]; HDAC1 (BioGRID) [PMID 17318229, 23898169]; HDAC2 (BioGRID) [PMID 17318229, 18073335, 21383775]; HDAC3 (BioGRID/HPRD) [PMID 12943985, 16432238]; HDAC4 (BioGRID) [PMID 12943985]; HDAC5 (BioGRID) [PMID 21081666]; HDAC6 (BioGRID) [PMID 26643866, 35676659]; HEATR3 (BioGRID) [PMID 35271311]; HEMGN (BioGRID) [PMID 24740910]; HERC5 (BioGRID) [PMID 35271311]; HERPUD1 (BIND) [PMID 12805378]; HEXIM1 (BioGRID) [PMID 29845934]; HEY1 (BIND) [PMID 12805378]; HIVEP1 (BioGRID) [PMID 30021884]; HIVEP2 (BioGRID) [PMID 21822216]; HJURP (BioGRID) [PMID 20080577, 26186194, 28514442, 33961781]; HLCS (BioGRID) [PMID 34079125]; HMGA1 (BioGRID) [PMID 10428834, 16293633, 18850631]; HMGA2 (BioGRID) [PMID 16293633, 18850631, 35831314]; HMGB1 (BioGRID) [PMID 29721183]; HMGN4 (BioGRID) [PMID 30021884]; HNRNPA0 (BioGRID) [PMID 23402259, 30532072]; HNRNPA1 (BioGRID) [PMID 25349213]; HNRNPA2B1 (BioGRID) [PMID 25349213, 35831314].
RARA interacts with HNRNPC (BioGRID) [PMID 35831314]; HNRNPD (BioGRID) [PMID 25349213]; HNRNPH1 (BioGRID) [PMID 21822216]; HNRNPK (BioGRID) [PMID 30532072]; HNRNPL (IntAct) [PMID 17353931]; HNRNPM (BioGRID) [PMID 20431927, 35831314]; HNRNPR (BioGRID) [PMID 22939629, 35831314]; HNRNPU (BioGRID) [PMID 18212063, 20431927, 22939629, 26496610]; HOXA7 (BioGRID) [PMID 21988832]; HP1BP3 (BioGRID) [PMID 26186194, 26496610]; HR (IntAct/BioGRID) [PMID 20211142]; HSF1 (BioGRID) [PMID 36339263]; HSP90AA1 (BioGRID) [PMID 23402259]; HSP90AB1 (BioGRID) [PMID 23402259]; HSPA1A (BioGRID) [PMID 32687490, 34079125]; HSPA1B (BioGRID) [PMID 32687490, 34079125]; HSPA4 (BioGRID) [PMID 23402259, 35831314]; HSPA5 (BioGRID) [PMID 23402259, 35831314, 36042349]; HSPA7 (BioGRID) [PMID 32687490, 34079125]; HSPA8 (BioGRID) [PMID 30532072, 32687490]; HSPA9 (BioGRID) [PMID 22022577, 35831314]; HSPB1 (BioGRID) [PMID 23402259, 30532072]; HUWE1 (BioGRID) [PMID 25147182]; IARS1 (BioGRID) [PMID 35271311]; ICAM1 (BioGRID) [PMID 23463506].
RARA interacts with IFRD2 (BioGRID) [PMID 26496610]; IGF2BP2 (BioGRID) [PMID 35271311]; IGF2BP3 (BioGRID) [PMID 26496610, 35031058]; IGSF8 (BioGRID) [PMID 23463506]; IKZF1 (BioGRID) [PMID 35583604]; IKZF3 (BioGRID) [PMID 35583604]; IKZF5 (BioGRID) [PMID 35271311]; IL31 (IntAct) [PMID 33179750]; IL7R (BioGRID) [PMID 30021884]; ILF3 (BioGRID) [PMID 29395067, 35271311]; IMP3 (BioGRID) [PMID 33961781]; IMP4 (BioGRID) [PMID 35271311]; IMPDH2 (BioGRID) [PMID 23402259]; IMPG1 (BioGRID) [PMID 23402259]; INO80B (BioGRID) [PMID 28561026]; IPO5 (BioGRID) [PMID 23402259]; IPO9 (BioGRID) [PMID 23402259]; IRF1 (BioGRID) [PMID 21245151]; IRX4 (BioGRID/HPRD) [PMID 11382777]; ISG20L2 (BioGRID) [PMID 35271311]; ITFG1 (BioGRID) [PMID 25437307]; ITGA4 (BioGRID) [PMID 22623428]; ITGB1 (BioGRID) [PMID 30021884]; ITGB1BP2 (BIND/IntAct/BioGRID/HPRD) [PMID 15604093, 25036637]; JADE3 (BioGRID) [PMID 26496610].
RARA interacts with JAK1 (BioGRID) [PMID 23402259]; JPH2 (BioGRID) [PMID 30021884]; JUNB (BioGRID) [PMID 21822216]; JUP (BioGRID) [PMID 35831314]; KAT2B (BioGRID/HPRD) [PMID 9445475, 14581481, 17475621]; KAT6A (BioGRID) [PMID 36180891]; KCTD17 (BioGRID) [PMID 23402259]; KCTD2 (BioGRID) [PMID 23402259]; KCTD5 (BioGRID) [PMID 23402259, 33961781]; KDM5A (BIND/BioGRID/HPRD) [PMID 11358960]; KDR (BioGRID) [PMID 23402259]; KEAP1 (BioGRID) [PMID 23402259]; KHDRBS1 (BioGRID) [PMID 30532072]; KIF11 (BioGRID) [PMID 23402259]; KIF14 (BioGRID) [PMID 31586073]; KIF20A (BioGRID) [PMID 31586073]; KIF22 (BioGRID) [PMID 30021884]; KIF23 (BioGRID) [PMID 31586073]; KLF5 (BioGRID/HPRD) [PMID 12101409, 16102021, 16224062, 18466769, 21383775]; KMT2A (BioGRID) [PMID 30021884]; KNOP1 (BioGRID) [PMID 26186194, 33961781, 35271311]; KPNA1 (BioGRID) [PMID 22863883, 35831314]; KPNA3 (BioGRID) [PMID 35271311, 35831314]; KRI1 (BioGRID) [PMID 35271311]; KRR1 (BioGRID) [PMID 35271311].
RARA interacts with KRT18 (BioGRID) [PMID 35831314]; KTN1 (BioGRID) [PMID 23402259, 35271311]; LAMB2 (BioGRID) [PMID 23402259]; LAMP2 (BioGRID) [PMID 22939629]; LARP1 (BioGRID) [PMID 26496610, 35271311]; LARP4 (BioGRID) [PMID 26496610, 30021884, 35271311]; LARP4B (BioGRID) [PMID 26496610]; LARP7 (BioGRID) [PMID 26725010, 29845934]; LAS1L (BioGRID) [PMID 33961781, 35271311]; LCK (BioGRID) [PMID 34079125]; LECT2 (BioGRID) [PMID 30021884]; LEMD1 (BioGRID) [PMID 30021884]; LGALS1 (BioGRID) [PMID 23402259]; LGR4 (BioGRID) [PMID 24639526]; LIMCH1 (BioGRID) [PMID 22863883]; LIMD1 (BioGRID) [PMID 20133701]; LINC01554 (BioGRID) [PMID 30809309]; LLGL1 (BioGRID) [PMID 23402259]; LMNA (BioGRID) [PMID 25948554, 35831314]; LMNB1 (BioGRID) [PMID 35271311]; LMOD1 (BioGRID) [PMID 30021884]; LOXL2 (BioGRID) [PMID 31409639]; LRIF1 (BioGRID) [PMID 17455211]; LRRC15 (BioGRID) [PMID 30532072]; LRRC31 (BioGRID) [PMID 33005030].
RARA interacts with LRRC59 (BioGRID) [PMID 32788342]; LTN1 (BioGRID) [PMID 30021884]; LUC7L (BioGRID) [PMID 33961781]; LYAR (BioGRID) [PMID 17353931, 26186194, 35271311]; MACROH2A1 (BioGRID) [PMID 33961781]; MACROH2A2 (BioGRID) [PMID 30532072, 35271311]; MAGEB2 (IntAct/BioGRID) [PMID 17353931, 35271311]; MAGED2 (BioGRID) [PMID 25349213]; MAK16 (BioGRID) [PMID 26186194, 28514442, 33961781]; MALT1 (BioGRID) [PMID 34079125]; MAP1B (BioGRID) [PMID 23402259]; MAP2K3 (BioGRID) [PMID 27684187, 31980649]; MAPK1 (IntAct/BioGRID) [PMID 12048211, 25303530]; MAPK14 (BioGRID) [PMID 27142525]; MAPK6 (IntAct/BioGRID) [PMID 21900206]; MARS1 (BioGRID) [PMID 35271311]; MATN2 (BioGRID) [PMID 27684187]; MAX (BioGRID) [PMID 35831314]; MBD1 (IntAct/HPRD) [PMID 16432238]; MBD3 (BioGRID) [PMID 24821728]; MBD5 (BioGRID) [PMID 36180891]; MBD6 (BioGRID) [PMID 36180891]; MC4R (BioGRID) [PMID 21822216]; MCAM (BioGRID) [PMID 30021884]; MCM2 (BioGRID) [PMID 25963833].
RARA interacts with MCRS1 (IntAct/BioGRID) [PMID 32296183]; MDK (BioGRID) [PMID 35271311]; MDM2 (BioGRID) [PMID 15144954, 22510990, 23039052, 26776160, 31406141, 33495326]; MECR (BioGRID/HPRD) [PMID 9795230]; MED1 (IntAct/DIP/BioGRID/HPRD) [PMID 9653119, 10760302, 17641689, 21478865, 25303530]; MED25 (IntAct/BioGRID/HPRD) [PMID 17641689]; MED4 (IntAct) [PMID 25303530]; MED6 (BIND/BioGRID/HPRD) [PMID 15808511]; MEN1 (BioGRID) [PMID 35850772]; MEPCE (BioGRID) [PMID 26496610, 29845934]; METTL14 (BioGRID) [PMID 29507755]; METTL3 (BioGRID) [PMID 29507755]; MICAL1 (BioGRID) [PMID 30021884]; MICALL2 (BioGRID) [PMID 36307841]; MID1 (BioGRID) [PMID 18172692]; MINDY4 (BioGRID) [PMID 29795372]; MKI67 (BioGRID) [PMID 26496610, 35271311]; MMS19 (BioGRID) [PMID 11279242]; MOGS (BioGRID) [PMID 35271311]; MOV10 (BioGRID) [PMID 22658674]; MPG (BioGRID) [PMID 26496610]; MPHOSPH10 (BioGRID) [PMID 33961781, 35271311]; MRPL10 (BioGRID) [PMID 23402259]; MRPL11 (BioGRID) [PMID 23402259]; MRPL12 (BioGRID) [PMID 23402259].
RARA interacts with MRPL18 (BioGRID) [PMID 23402259]; MRPL19 (BioGRID) [PMID 23402259]; MRPL20 (BioGRID) [PMID 35271311]; MRPL21 (BioGRID) [PMID 35271311]; MRPL24 (BioGRID) [PMID 23402259, 35271311]; MRPL28 (BioGRID) [PMID 23402259]; MRPL3 (BioGRID) [PMID 35271311]; MRPL37 (BioGRID) [PMID 23402259]; MRPL38 (BioGRID) [PMID 23402259]; MRPL39 (BioGRID) [PMID 23402259, 35271311]; MRPL41 (BioGRID) [PMID 35271311]; MRPL43 (BioGRID) [PMID 23402259]; MRPL44 (BioGRID) [PMID 23402259, 35271311]; MRPL46 (BioGRID) [PMID 23402259]; MRPL47 (BioGRID) [PMID 35271311]; MRPL49 (BioGRID) [PMID 23402259]; MRPL50 (BioGRID) [PMID 23402259]; MRPL52 (BioGRID) [PMID 23402259]; MRPL53 (BioGRID) [PMID 23402259]; MRPL54 (BioGRID) [PMID 23402259]; MRPL58 (BioGRID) [PMID 23402259]; MRPS17 (BioGRID) [PMID 35271311]; MRPS18B (BioGRID) [PMID 35271311]; MRPS22 (BioGRID) [PMID 26496610, 35271311]; MRPS23 (BioGRID) [PMID 35271311].
RARA interacts with MRPS25 (BioGRID) [PMID 35271311]; MRPS26 (BioGRID) [PMID 23402259, 35271311]; MRPS27 (BioGRID) [PMID 35271311]; MRPS30 (BioGRID) [PMID 23402259]; MRPS34 (BioGRID) [PMID 35271311]; MRPS9 (BioGRID) [PMID 35271311]; MRTO4 (BioGRID) [PMID 18212063]; MSN (BioGRID) [PMID 35271311]; MTA2 (BioGRID) [PMID 24821728]; MTDH (BioGRID) [PMID 22199357, 35271311]; MTF1 (BioGRID) [PMID 28416769]; MTG2 (BioGRID) [PMID 33961781]; MTHFD1L (BioGRID) [PMID 26496610]; MTPAP (BioGRID) [PMID 26496610]; MTUS1 (BIND) [PMID 12805378]; MUS81 (BioGRID) [PMID 26496610]; MYBBP1A (BioGRID) [PMID 26186194, 26496610, 28514442, 33961781, 35271311]; MYC (BIND/BioGRID) [PMID 12805378, 29467282, 32140074, 35013218, 36424410]; MYCBP (BioGRID) [PMID 23402259]; MYCN (BioGRID) [PMID 35013218]; MYH10 (BioGRID) [PMID 35831314]; MYO1C (BioGRID) [PMID 35271311]; MYO5A (BioGRID) [PMID 35271311]; MYO9B (BioGRID) [PMID 35271311]; MYT1 (BioGRID) [PMID 30021884].